Organism: Homo sapiens
Source: Harmonizome dataset GO Biological Process Annotations 2025
Set type: biological process
Association: gene-biological process associations from curated gene annotations
Measurement: association by literature curation

Genes (21):
- COPS2 (COP9 signalosome subunit 2)
- COPS3 (COP9 signalosome subunit 3)
- COPS4 (COP9 signalosome subunit 4)
- COPS5 (COP9 signalosome subunit 5)
- COPS6 (COP9 signalosome subunit 6)
- COPS7A (COP9 signalosome subunit 7A)
- COPS8 (COP9 signalosome subunit 8)
- DCUN1D1 (defective in cullin neddylation 1 domain containing 1)
- DCUN1D2 (defective in cullin neddylation 1 domain containing 2)
- DCUN1D3 (defective in cullin neddylation 1 domain containing 3)
- DCUN1D4 (defective in cullin neddylation 1 domain containing 4)
- DCUN1D5 (defective in cullin neddylation 1 domain containing 5)
- GPS1 (G protein pathway suppressor 1)
- NAE1 (NEDD8 activating enzyme E1 subunit 1)
- NEDD8 (NEDD8 ubiquitin like modifier)
- RBX1 (ring-box 1)
- RNF7 (ring finger protein 7)
- TRIM40 (tripartite motif containing 40)
- UBA3 (ubiquitin like modifier activating enzyme 3)
- UBE2F (ubiquitin conjugating enzyme E2 F (putative))
- UBE2M (ubiquitin conjugating enzyme E2 M)

Set: protein neddylation
Covalent attachment of the ubiquitin-like protein NEDD8 (RUB1) to another protein. (Gene Ontology, GO_0045116)
Link: http://amigo.geneontology.org/amigo/term/GO:0045116
